Organism: Caenorhabditis elegans
Source: WormEnrichr library GO Cellular Component 2018
Set type: genes annotated to a Gene Ontology cellular component

Genes (11):
crn-5, C08F8.2, disl-2, exos-4.2, dis-3, exos-7, exos-4.1, exos-8, exos-9, exos-2, exos-3

Set: cytoplasmic exosome (RNase complex) (GO:0000177)
